# glycolytic process (GO:0006096)

Organism: Caenorhabditis elegans
Source: WormEnrichr library GO Biological Process GeneRIF Predicted zscore
Set type: genes predicted for the term from their co-expression with genes already linked to it

Genes (200):
abhd-3.1, abi-1, acl-3, acl-4, acly-1, acs-19, air-1, aka-1, algn-11, algn-9, app-1, ari-2, atp-2, B0035.3, B0261.7, bath-44, bre-3, C04B4.2, C05C10.5, C17G10.13, C30F12.2, C34B4.2, C34C12.8, C36A4.4, C48B4.11,
cchl-1, cct-2, cdc-48.1, cey-3, cgt-3, chdh-1, coq-1, coq-8, cpn-1, ctns-1, cup-15, cyb-2.1, cyb-2.2, cyk-7, D2023.6, dab-1, deps-1, dhs-22, dlst-1, dvc-1, eat-6, efr-3, egg-3, ehbp-1, eif-2A,
ent-5, erfa-3, F02E8.4, F07H5.10, F25B4.7, F25B5.3, F35C11.5, F35G2.1, F36A2.9, F37A4.1, F44E7.4, F56A11.5, F56D1.1, F59A3.12, fath-1, fbxa-215, fbxl-3, fecl-1, gcc-2, gdh-1, gld-3, gldi-2, gldi-5, gmps-1, got-2.2,
gpdh-3, gras-1, gsy-1, gtbp-1, haf-3, him-8, hmgr-1, hpo-19, hrdl-1, hxk-1, ikke-1, ile-1, ima-2, imp-2, imp-3, ipgm-1, ipla-6, K07H8.2, letm-1, lsl-1, lst-4, M01F1.4, mboa-2, men-1, mex-5,
mex-6, mina-1, mlcd-1, mmcm-1, mogs-1, mom-2, mspn-1, mtm-6, nfx-1, nhr-71, nish-1, nmrk-1, nra-2, oma-2, oops-1, paqr-1, par-5, pas-1, pas-2, pas-6, pdhk-2, pdp-1, pfk-1.1, pfn-1, pgk-1,
phb-2, pho-5, pos-1, ppm-1.A, prom-1, ptr-2, puf-5, puf-6, pzf-1, R02F2.4, R04D3.3, R09F10.8, rad-54.L, ran-3, ran-4, rev-3, ric-7, rilp-1, rml-1, rnh-1.2, rpn-5, rpt-1, sahd-1, sel-11, sgt-1,
slfl-5, sms-1, spn-4, sptl-1, sqv-7, srdf-3, suco-1, syp-2, szy-4, T04A8.7, T05A7.1, T05H10.1, T07E3.3, T09B4.2, T09B9.1, T09F3.2, T23B12.6, tbc-3, tbce-1, tkt-1, tpi-1, trcs-1, tre-2, ttc-17, uba-1,
uba-5, upp-1, vacl-14, vha-7, vpr-1, vps-16, W05F2.3, W06D11.3, W08F4.3, wago-1, wdr-4, xrep-4, Y32H12A.7, Y37E3.17, Y41E3.7, Y4C6A.3, zer-1, zif-1, zipt-11, zipt-7.1, ZK1236.1, ZK1320.9, ZK829.7, ZK973.1, zyg-11
